# xylulose metabolic process

Organism: Mus musculus
Source: Gene Ontology annotations
Aspect: biological process
Evidence codes: IBA biological aspect of ancestor; IDA direct assay; IEA electronic annotation; ISO sequence orthology; ISS sequence or structural similarity

The chemical reactions and pathways involving xylulose, the ketopentose threo-2-pentulose.

Genes annotated directly (3):
- Dcxr (dicarbonyl L-xylulose reductase): acts upstream of or within, IDA PMID:11882650 | involved in, IBA; ISO; IEA
- Xylb (xylulokinase homolog (H. influenzae)): involved in, ISS; IBA; IEA; ISO
- Cbr2 (carbonyl reductase 2): involved in, IBA

Identifier: GO:0005997
Synonyms: xylulose metabolism
Parent terms: is a pentose metabolic process
